MYB98 binding targets
Arabidopsis thaliana, Plant Cistrome DAP-seq (O'Malley et al. 2016)

Family: MYB
Product: myb domain protein 98
GEO sample: GSM1925487
Assay: DAP-seq on native, methylated leaf genomic DNA
Peaks: 5558
Target rule: peak summit from 1,000 bp upstream to 200 bp downstream of the gene start

Genes with a peak near their start (2020):
AT5G52540, AT3G50651, AT4G11213, AT4G01960, AT5G13600, ARA12, AT5G59970, AT1G12080, ARFA1D, AT1G29600, AT1G75050, AT5G27410, AT4G24840, AT1G24160, RPB5E, AT3G23370, GLX1, AT5G46874, AT5G55410, AT5G40690, AT2G17010, AT2G45180, AT3G51660, HIR1, IMD1,
AT1G13930, FAD6, SYP61, GXM3, GSTF7, AT5G63240, AT5G07260, AT4G19250, AT4G02800, AT2G21250, GLCAK, AT5G38700, AT1G80530, MYB36, NHL2, AT1G23240, AT1G67530, AT1G18773, AT2G14710, NAC001, AT2G33650, ZPR1, NF-YB6, ARF18, AT1G18560,
AUX1, MES16, ICU2, NCED6, AT3G09180, RALFL18, AT1G26795, HD2C, URE, AT2G03270, AT2G16990, EM1, ARP2, AT5G42570, AT1G05320, AT5G48460, AT5G18310, AT1G72480, AT5G07980, AT2G40500, DREB2B, AT1G07760, AT4G30090, IDH-VI, MYB52,
UBC12, RLP33, AT1G07750, HSC70-1, AT5G01780, AT1G74250, AT1G30814, CDC20.2, AT2G03000, SSL4, AT1G65250, AT2G29370, AT5G02740, AT1G13000, ADG1, AT1G35510, AT2G44530, PWP2, SUMO3, CRF2, AT4G31570, AtPOT1a, ORP1A, UMAMIT21, AAT,
AT1G80450, AT5G66790, AT4G35980, Iqd4, EDA32, AT5G19870, RNS3, AT3G63270, SPL12, AT2G28310, AAC1, AT3G02420, AT2G30985, AT1G66500, BOB1, AT2G46600, AT5G04045, AT5G04980, SPD1, AT5G20030, XTH11, AT1G80130, AT1G22320, AT2G02900, AT5G50090,
SVL4, AT4G29960, AT5G62130, AT3G53670, MAF1, AT5G25475, AT5G51180, AT2G40860, MBP1, AT3G10120, SETH5, AT1G79510, AT5G50860, MYB49, AT2G47550, SCPL51, AT5G21950, ATRX, AT3G48140, ASA1, AT1G51370, AT5G33406, AT2G18560, AT2G30930, AT4G10500,
AT3G23245, TBL22, ULT2, SYTB, AT3G09360, PERK5, SYP111, AT2G22620, AT1G61790, AT5G14850, GAMT2, AT4G29033, ATCS, AT5G47700, AT3G13228, AT1G64470, RIBA2, DOF6, AT3G61800, AT3G12420, AT3G19660, AT2G30190, NEK4, AT5G47229, AT5G11880,
CYP72C1, AT1G28860, Mik, TIP5;1, AT4G26010, AT2G43090, AT5G50100, ATG2, AT3G04990, ABCB16, AT5G01860, AT5G62865, LAP2, AT1G69420, BOA, AT1G70680, REM1, AT4G00920, AT3G55710, AT1G34418, AT5G14480, RL6, AT1G29550, AT1G02650, WRKY31,
AT4G23271, AT1G61840, NQR, LpxD1, RCI2A, AT3G13226, SRO2, HSFA9, AT3G54160, AT3G15518, AT5G42200, AT3G06220, AT2G24580, AT5G05670, AT1G62070, AT4G28405, AT4G27900, MUS81, emb1644, CFM3B, EGY1, AT1G69800, CPL4, AT4G40042, AT1G72800,
KCS18, AT1G15740, AT1G07190, CYP88A3, GATL10, ROL5, MIR394a, CHX23, AT4G23882, AT5G50335, CYP72A8, MYB12, SLP2, AT1G80540, AT1G60010, PEN2, AT3G61310, BIK1, AT5G50890, LBD40, AT1G52910, AT3G54750, BOP2, AT1G23100, AT3G50650,
CLE9, AT5G47180, AT1G47570, AT1G07985, AT1G22403, EXPA12, AT2G17300, AT1G14940, AT5G38520, WRKY21, EMB2786, PS1, AT5G19510, AT1G14670, AT5G61490, AT2G16800, AT5G56075, AT4G11040, CYP78A9, AT4G18335, AT2G27430, BGLU15, AT1G45688, TRFL8, AT4G00700,
KRP2, AT3G10260, AT4G28652, AT1G62270, NSP5, AT4G02655, AT1G25460, AT5G58640, NF-YC5, RST1, AT5G54970, MPK3, NEDD1, AKR4C8, AT3G27340, NAKR3, AT5G03370, UGT84A2, AT2G39530, AT2G43310, AT1G77405, AT1G54217, ACR3, AT5G64380, DTX35,
AT2G24460, AT4G02110, BRG2, AT1G14688, JASON, AT2G25520, APC6, AT1G30800, AT5G42370, AT3G59670, AT3G24850, AT3G10530, RALFL14, AT1G68810, AT2G41475, AT3G17800, AT5G40275, ICK5, MGL, TET11, AT3G49142, CER9, AT5G66770, ALDH3I1, AT5G44470,
AT1G16510, AT5G23027, AT1G67850, AMY1, AT3G17020, TBL45, AT3G60670, TET12, LYK5, MYB73, AT4G01380, AT3G01435, PSBP-2, ARO1, GulLO4, LBD31, AT5G61260, 2-Cys Prx B, TIF3B1, PAP24, AT3G01210, E2F1, AT4G23840, AT2G18940, CLV1,
LCR38, AT4G05090, PSY1, AT1G29785, AT5G45350, AT1G31000, PSD2, QQT1, AT2G33705, CRF9, AT2G05330, CYSA, AT1G29100, AT4G26670, AT2G27900, AT5G41450, AT3G21300, EIN4, AT3G15610, UBQ10, AT5G43240, AT2G37585, AT2G17030, AT1G66080, AT5G59732,
PFA-DSP1, IMK2, ARFA1F, AT3G55795, PHT4;6, OZF2, PNC1, AT5G13760, AT3G53490, AT1G52855, AT1G65920, AT5G59700, AT1G77580, AT3G60180, ADT2, AT5G02730, MIR858a, JAL23, AT5G11600, AT1G23520, AT3G24600, AT1G66180, DEAR3, ENODL14, AT1G19170,
ARSK1, LYK2, RID3, MES5, AT2G27580, AT1G04425, AT1G59675, AT4G13370, AT1G34110, AT1G04850, AT3G52690, AT4G10280, AT2G43250, AT1G56145, AT5G47440, HBT, AT1G31450, ILL6, AT1G66610, AT1G20540, AT4G31830, AT5G23750, AT1G23350, GPDHp, AT5G64600,
AT2G22600, TI1, AT3G02160, LCR7, RLK, AT1G60590, AT1G23710, AT4G29590, AT3G53640, AT3G02610, AT1G15450, AT3G51440, DJ1F, GPAT4, SON1, AT3G26820, EDA36, BTI2, SUC9, ARF9, AT5G10590, AT1G15630, AT5G24080, PAKRP1, SBT3.12,
AT1G20530, MYB30, MIR404, AT5G61180, AT5G04160, NF-YB7, AT1G70000, RLP34, AT5G52620, AT1G74360, AT3G48275, AT2G17140, AT3G07260, CAF1b, APD1, AT5G49015, AT1G72010, OFP8, AT1G54530, APX5, CPT, SESA2, AT5G04170, AT5G06610, AT4G28230,
AT1G19320, AT5G08300, SIS3, AT1G49420, AT4G35750, AT3G16680, AT1G09590, CYP705A20, AT1G77280, GAMMA-ADAPTIN 1, AT3G15550, AT1G59910, CPK16, AT2G33255, AT2G24834, AT2G01020, AT5G02725, DCI1, WOX11, AT3G07250, AT3G10880, AT2G30000, AT1G61590, AT3G31068, GolS3,
HDA7, RKD3, AT5G05985, AT1G30630, PSRP3/2, AGF2, AT5G40710, BBX26, OTP87, AT5G16453, GC4, AT3G46870, AT5G56560, SAUR21, AT3G14430, AT1G75600, PEPR1, PQL3, AT3G51930, MRL7, UGT73B2, AT3G32036, AT1G26720, ELF9, AT2G11522,
AT3G12860, AT1G77420, AT5G11680, AT3G54310, AT2G20110, PAB7, HPT1, AT1G31780, AT1G32730, MPL1, SULTR3;1, AT4G29548, CRH1, AT2G02890, PHO2, AT2G37600, VPS2.2, SCAR4, AT4G11216, LTL1, AT3G51230, AT2G37478, AT1G28880, MES17, AT5G60350,
AT1G26660, AT5G18940, AT5G18470, AT1G05170, AT2G41600, OCT4, AT1G18170, AT4G21895, SDP1-LIKE, ATG12A, TRX5, AT3G46280, NF-YC2, AT3G62840, AT2G46170, AT2G01021, AT1G62690, MIR157b, MLO15, SAR2, AT5G47090, PYD1, AT3G60490, AT1G03710, AT2G25010,
ATN, AT2G18200, AT4G17840, AT3G58230, AT1G64360, MKK7, AT4G05630, AT1G79720, AT3G44850, NET2C, MAN1, AT3G62000, AT5G41110, AT1G34030, AT4G23635, AT3G51330, AT1G04330, EBP, ELP1, GA20OX3, SNRK2.5, KCS13, AT3G54470, AT1G11340, AT5G67340,
CYP86C3, MAN6, AT2G28620, LPP4, NRAMP5, AT5G26100, ERF11, AT5G58030, BGLU9, AT5G11620, CRK20, AT1G76185, AT5G38610, AT1G19110, AT3G20885, AT1G56130, AT1G23890, AT4G22592, RABE1b, AT5G12280, AT4G11175, AT4G31895, AT5G46680, LSH2, NRT2.7,
AT1G06630, LIG6, CHX20, HAC5, EMS1, AT3G11100, AT4G29035, AT3G11180, AT3G29040, AT1G67635, APY1, AT3G57720, F3H, AT4G19200, CRK39, AT1G66510, AT5G11930, CGA1, AT2G04800, PMT2, ASA2, MSL5, CAT7, AT1G68950, AT1G78790,
POLA2, MIR827, AT2G26440, AT3G20270, FBS4, PYL1, SKL1, PME38, AT4G38350, AT5G41550, WAKL1, FUS3, EMB1080, CIPK13, AT3G28280, AT5G58980, AT1G52130, AT1G28870, AT5G27390, ANNAT7, AT3G21620, AT2G45300, AT1G15150, AAE14, AT1G74470,
AT5G63170, DML2, AT2G08986, AT1G68490, ABI2, AT1G06060, AT2G37610, NAP1;2, AT5G53100, AT5G60010, AT4G38730, AT1G49560, AT3G56610, AT4G25707, AT1G33900, AT5G38170, AT1G23530, PEX19-2, AT4G29600, ABCG20, AT4G38200, AT2G45620, SFP1, RHC1A, VLN4,
MCM4, CER1, AT3G05300, AT5G03880, CRK3, PAL1, AT4G30370, BPEp, AT4G22790, AT1G57550, AT2G27229, UNE9, AT4G23500, CRK13, AT2G04650, AT4G23950, AT3G03150, AT4G29400, AT1G76370, AT3G54910, THA1, AT4G26620, PFI, AT3G10415, AT1G11925,
LBD18, PLP4, AT1G07473, AT2G37140, AT3G52561, cycp3;1, AT5G40020, AT5G56120, SBPASE, RKD1, AT3G21490, RLP51, AT1G19880, PAO3, emb2731, AT2G15170, AT1G56165, AT3G46840, AT4G22240, AT5G47310, EMB2279, TIM44-2, CDA1, AT4G17713, AT3G52960,
AT2G44200, AT3G13662, AT1G10090, LCR69, AT4G09630, AT2G44500, WAT1, AT5G44260, PLDGAMMA1, AT1G10530, AT2G43871, MIR849, UMAMIT36, AT1G52415, AT4G23680, FIE, GLU1, AT1G13050, CPL3, AT1G62350, SAH7, CYP76G1, VHP2;2, AT3G21590, AT1G21722,
AT1G71430, AT1G71420, AT1G61600, GASA2, AT5G28910, AT1G68260, MEF1, AT1G61475, CNGC10, AT5G18990, PPa2, CML42, RPK1, AT1G14230, CYP81K2, AT4G10790, AT4G27240, AT5G37840, AT5G06430, AT3G61723, CRLK1, HB26, AT2G45695, AT3G01015, PLE,
UPS2, AT5G67090, MYB51, AT4G21213, AT1G15350, ATE2F2, AT5G53770, AT1G12250, AT2G26200, AT1G21070, AT3G12880, EMB2369, AT2G46300, PDIL5-2, AT4G03285, HSL2, AT3G61827, AT4G34090, AT5G46595, AT3G17152, AT3G22920, AT1G16100, CYP5, AT1G48360, SERAT1;1,
AT5G04000, IGPD, EXPB2, AT4G35725, AT1G19160, BST1, SYP131, AT5G10160, AT2G10950, AT3G58220, AT3G42725, AT4G30310, AT5G39450, UTr7, CYP94D2, EHD1, GPT2, HIP1, MPK11, AT3G47400, AT4G10955, UBC5, AT3G49150, AT5G20225, AT2G23230,
PMEI5, AT1G45248, CAF1a, CCP3, AT4G14815, GDU1, AT5G05350, SSN2, RTE1, MKK8, AT4G08210, AT2G45730, AT1G11730, AT1G06830, AT2G46190, AT5G64100, BGLU3, BPS1, AT3G27025, AT5G42500, AT5G53270, ATSAC1B, AT1G15140, AT5G61400, CRTISO,
AT3G23270, NAMT1, AT5G05820, UBC22, AT3G19850, PKR2, GLDP2, SCPL49, AT5G02720, AT5G19120, AT2G38740, AT2G35050, LQY1, HSPRO2, AT3G28220, TIFY10B, AT1G30640, ACT12, RLP23, SRFR1, AT1G69890, AT5G15190, NOL, AT3G59660, AT1G78915,
OTP43, AT3G05130, AT2G04300, AT4G37380, ftsh7, AT1G29430, AT2G22270, AT3G57840, AT3G53390, ALPHA-SNAP2, AT5G67610, AT3G13277, BGLU42, GSTF3, AT5G53240, AT3G06778, DL1B, RRP41, AT2G35250, AT3G52860, AT4G22485, VTE1, PIP5K4, CRT1a, AT2G41640,
TES, MIF1, AT1G52750, AT1G14250, AT3G05610, AT2G28755, SCL8, AT3G10310, AT2G20562, AT3G05741, SWN, AT4G10060, AT3G29195, AT5G17795, AT3G54150, RABC2A, DMP7, AT3G04545, AT5G40700, AT5G45650, AT5G03330, AT1G11175, AT3G48208, AT5G44574, LDL2,
HEXO2, AT5G48500, AT2G25610, PUR7, AT5G38400, AT5G25400, AT5G59990, FBP7, DPMS3, MIR413, AT4G28780, AT4G20080, CDC20.1, AT5G48480, PDCB4, AT4G22960, AT1G12660, SEN2, AT3G18230, MPPalpha, AT1G68400, PP2-A8, AT3G19663, AtPOT1b, AT1G04030,
AT1G18550, AT4G24265, AT2G07180, AT1G30515, AT5G48530, SAMC1, NRT1.9, TET9, AT1G05410, AT5G05250, ABC4, AT4G03115, AGP17, AT2G17695, AT3G09800, AT3G54000, URH1, AT1G48560, AT5G36900, AT4G30380, KAT3, AT2G40116, AT1G64260, AT5G44040, ARF1A1C,
AT4G14805, AT1G16025, AT4G01935, AT2G38920, EMB2654, CYP72A9, AT4G13790, AT3G58440, AT5G44572, AT1G21320, OVA5, AT1G15772, DRP5A, AT2G46375, WRKY72, AT2G44120, AT1G22830, RABH1e, DEG3, PMI15, MEE23, ALKBH2, AT5G16250, AT1G15730, AT1G10865,
AT5G14330, AT1G52320, AT3G06630, AT2G28540, AT2G43870, HTA2, AT5G43660, AT2G32060, AT4G18060, AT3G53080, AT1G56380, ALE1, AT2G22660, PI4K GAMMA 1, AT1G18760, AT2G37480, AT5G56480, AT1G13360, AT5G01130, AT4G00905, AT3G50764, AT3G17080, CYP81D3, AT3G06530, AT3G17270,
AT3G09980, AT5G16090, AT5G12110, AT3G22968, AT2G41451, AT1G76460, AT4G00893, AT1G51340, ISU2, WRKY75, AT3G16880, AT4G21500, CRK32, NIMIN-2, AT3G61770, FIP1, YSL6, ABCB6, GC6, AT5G50290, NOXY2, AT2G22905, AT1G76770, AT3G52260, VAP27-1,
ABCG2, AT1G63510, Phox4, AT3G25880, GAF1, GSTU18, AT4G26005, AT4G14930, AT4G26965, AT1G68872, AT4G39753, AT5G15030, AT1G29270, HLS1, AT1G67860, AT5G16210, AT1G09890, RGF9, AT5G25550, AT2G02640, RTFL22, AT1G69030, AT5G38510, AT5G41490, AT2G42110,
ABCB28, AT4G05091, AT3G51890, AOP1, FLDH, AT2G34190, AT2G28710, AT5G49380, SBT4.13, LOX6, DOT3, AT3G28580, AT2G37150, AT5G46020, AT4G29103, AT2G17000, AT3G15870, AT1G21326, AT1G13010, AT1G29240, AT5G43830, RLP15, AT3G47190, AT5G11960, AT2G37020,
AGL61, AT2G01023, CLPS5, MBP2, AT2G45600, G4, AT3G18950, SBTI1.1, AT3G15860, DGL1, AT4G22770, CDT1B, ACA7, LIP2, AT3G52110, AT4G36820, AT5G10290, CHR5, AT4G19740, MIPS1, EXL4, AT4G03370, AT2G14760, FRS9, AT3G44450,
ROPGEF8, BEH2, AT3G23910, AT2G20560, APC2, NMNAT, PGSIP1, AT1G70990, AT1G04171, AT4G38932, AT5G19480, AT3G07730, AT3G51690, AT3G10090, RLK902, TDP1, AT2G07981, AT5G03100, PERK9, CRK5, PIMT1, GEX3, AT3G23360, AT1G77330, SIP4,
AT2G25250, AT3G12900, AT1G12805, UBC19, AT3G45093, AT1G22651, AT3G60730, AT1G53935, OTP80, CYP77A9, NAF1, AT2G04910, FRD3, LCB1, SUVH1, PTB2, iqd15, AT5G57910, AT4G01810, ADF2, AT1G74460, AT4G20770, AT3G22421, AT3G01010, AT2G33140,
PPa5, NRT1.7, AT5G25425, AT1G34575, AT3G60850, GLTP3, CRK25, AT1G50020, AT5G44375, AT1G13608, AT5G15175, RLP28, NAC077, AT3G11230, PHR2, AT3G45880, AT1G05310, AT2G17110, ARR15, SPS1, CRK6, FIP2, AT1G55690, AT3G05460, AT1G23640,
AT2G43890, MBD8, AT5G46810, RNS1, SAC3A, PTR1, APTX, RPS2, BARD1, BGAL16, AT1G72852, AT3G58450, FED A, LGT5, AT3G27809, AT4G18596, pPLAIIIbeta, AT3G20610, AT5G42430, AT3G22345, BCAT3, AT5G26070, TRM5, LACS8, AT2G25890,
AT3G53250, AT3G12870, MBD4, CYP86A1, AT1G59960, AT3G47410, TRM12, AT2G43240, AT2G39280, SOUL-1, AT5G65590, AT1G05280, AT3G24070, UVI4-LIKE, AT4G18670, AT5G16650, MAP70-2, PyrD, JP630, AT3G03680, AT3G46410, BTI3, RIP2, MCA2, GRXS13,
AT5G16110, ETG1, ABCG7, AT5G10580, AT4G40040, AT1G04380, AT4G17718, MIR839, AT2G16790, RPA, TUB8, AT3G27570, ATMDAR2, AT2G21360, CHX9, AT5G64541, AT3G15830, AT5G64540, B160, AT2G34186, ADK1, AT2G35208, AT4G00895, AT2G40450, AT5G03230,
AT5G15400, MIR399f, FOP1, EXPB1, KRP6, CLE17, AT3G53380, IMPA-1, SLY2, AT3G53860, AT2G45434, AT2G17020, PUP3, AT4G03120, SDG35, AT2G31018, AT5G39470, AAK6, RR12, OPT2, QWRF6, PDV1, SAC9, AT4G14810, LAZ1,
AT5G53260, FH4, AT5G58680, AOC1, DAW1, AT1G07476, AT5G48510, AT5G41850, AT2G14378, AT1G14220, PUB29, AT5G24390, AT3G20890, TAT3, AT5G60380, AT5G41860, AT3G49160, AT3G59850, AT3G57785, AT1G52930, NAT8, OLI2, AT2G42060, RPN1B, ZAR1,
TET7, AT3G24230, AT3G61210, AGO1, AT1G08170, CYP710A2, AT1G56385, HD2B, DAF1, NHX8, AT3G61763, AT3G53668, TET2, AT5G20790, AT1G28815, AT5G45910, ZF1, AT5G03220, FAR6, AT4G00990, AT3G61560, MAP65-4, AT3G02010, AT1G67540, AT3G13594,
PHT4;1, AT5G05830, AT4G09110, AT5G27400, AT3G57890, AT4G09060, AT3G09405, CYCA2;1, ACA2, AT4G27875, SK2, AT5G60820, HB18, MAPKKK17, AT3G49990, MGH3, AT5G07310, AT1G02305, GSL1, HERK1, AT3G03610, AT3G50350, AT4G05240, AT2G41610, ZIP6,
AT1G02670, CAT6, PGR5, LBD42, AT1G44160, TET10, AT4G23103, MIF3, AT3G05746, ICK1, AT3G62110, AT3G14960, AT1G01250, GDCH, AT3G24190, AT1G52820, AT1G78780, AT4G03260, AT1G01830, AT5G59110, GH9B1, AT5G49540, AT5G22070, VIP2, AT5G48430,
AT1G12800, ABI1, ENODL15, ENODL12, SKIP5, AT2G01920, AIG2L, AT1G74610, AT5G26060, AT5G38570, PTR5, AT4G19150, AT5G60800, AT3G01620, PSS1, AT5G64850, SOL1, UBC10, TL29, TCX2, AT5G49215, MSH1, UMAMIT8, ICR1, CHIL,
AT4G37022, UMAMIT40, PDF2.1, AT4G12840, CYCA1;2, AT5G60070, AT2G46290, AT4G19191, AT2G16270, AT1G72130, ROC1, BOU, AT3G24068, AT2G23755, UGE5, JAZ8, CML30, AT4G28940, AT3G14750, CXE18, MTP11, ABCA12, SCRL26, AT4G11910, AT5G57890,
UGT71C4, AT4G38940, AT1G01890, AT3G45638, AT2G16630, AT5G52150, AT2G02060, AT2G04220, AT1G18610, AT3G28216, HSP17.6II, GulLO7, AT1G32415, AT5G27440, AT2G23020, AT2G26450, AT4G36470, AT5G03110, CSLB01, AT3G12340, AT1G19310, AUR2, AT4G26190, AT1G06002, AT4G33080,
AT3G51190, AT3G01030, AT1G18530, CYP709B2, AT3G20260, AT2G30830, AT4G39420, AT2G36130, AT3G05670, AT5G66650, TTL, AT4G28480, AT1G05790, CYP81D6, AT2G21980, MYB70, AT1G62225, AT4G35810, UBP1B, AT4G22860, AT5G01380, CORI3, AT3G21710, AT1G18871, AT3G17998,
SKP2B, GTE8, AT3G60150, TT4, APL2, ERG28, HYR1, QRT3, AT1G54240, PETE1, AT4G10490, AT1G79910, AT5G22050, MLP-300B, AT1G73090, AT3G10810, AT5G03920, MUTE, AT1G27120, AT2G47640, AT3G10030, ATK2, ELF4-L3, AT1G29800, PnsL3,
AT1G52870, AT4G29890, STP6, AT4G28790, IQD13, ABCI18, NAS2, AT4G30872, BCB, XRI1, AT2G38870, AT3G24216, AT3G48420, ERL2, UNE7, AT4G27880, FLA12, ACX6, LHCB5, ASG8, AT5G04690, AT5G37460, AT3G60320, Y14, ROPGEF3,
AT2G05360, AT1G68526, AT1G67340, AT4G34320, RMA1, AT1G68470, AT1G26790, ZAT6, BGLU43, AT3G53930, DAN1, AT1G14240, AT1G20880, AT4G10010, AT2G05320, TPPG, AT3G62220, AT4G23820, AT1G25400, HB-7, AT1G72200, ERD10, POP1, AT4G14900, AT3G07620,
AT5G03810, RPF1, ABCG21, AT2G45780, RPP13, AT3G13600, AT2G01090, AT4G18425, VP2, NF-YA4, AT2G24310, TBL7, AT2G28315, AT3G48080, AT5G48560, AT5G08500, SPP, AT4G19360, AT4G16695, AT3G13674, AT2G44280, GPCR, AT5G65900, MOD1, AT4G10480,
AT3G18760, AT5G15040, AT2G32600, AT3G21310, AT4G03290, AT1G69190, AT4G39672, AT5G56260, PERK12, AT3G61810, SKdZeta, AT2G05160, EMB3108, AT3G46770, SBE2.2, AT4G19630, ACI1, PI-4KBETA2, AT1G31750, AT3G50685, AT3G61829, GDH3, AT4G14600, AT4G20300, NET1D,
CIPK23, SWEET12, AT5G64130, AT5G55520, AT1G14270, LCR32, AT2G16200, AT1G23510, AT5G37950, AT5G16990, HVA22G, AT5G37230, AT3G59740, UMAMIT43-psi, AT1G19690, AT1G11915, XPL1, FIS2, SLG1, CRF6, SIP2;1, AT1G76910, AT5G13100, AT1G33910, UF3GT,
AT3G14431, AT4G37710, AT5G51900, BAC2, ALIS5, AT5G57290, AT3G25870, WRKY39, AT1G20823, AT1G70220, AT2G01010, AT2G20050, PAP17, MSL2, AT4G35730, AT5G55893, AT3G26380, AT1G50720, AT4G29550, AT4G35380, AT4G22120, AT1G62370, EMB2261, AT1G66940, AT5G14860,
AT1G73602, AT3G26445, DAU1, AT4G03010, AT3G61410, AT1G73660, NRPD7, AT2G43460, GR1, AT3G61826, AT1G01225, AT4G18900, EDL2, NPG1, SHM4, TRB1, AT1G10490, AT5G01030, AT3G10040, SRO3, AT5G25422, CPK20, AT2G38370, PYL11, RCI3,
EB1B, AT3G24840, SUVH3, AT5G67550, AT5G47060, AT3G07450, AT1G20320, AT1G67570, IDH2, AT2G47740, AT3G07320, SBP1, NSP2, SPS3F, AT3G27330, AT5G45530, AT4G37445, AT2G28625, JMJ14, GGT2, AT4G18850, NRPB1, MIR165b, AT5G18030, AT1G67410,
AT4G35510, AT5G65820, AT2G47970, AT1G66130, AT5G38160, AT1G13350, AT1G23330, AT1G78760, GT18, PER4, CYP71B10, AT3G01630, PHYLLO, AT5G07152, AT1G54920, AT2G27500, AT3G26750, AT3G50880, AT4G24050, MMD1, GTF2H2, ELI3-1, ATOZI1, AT1G63520, AT1G18770,
FAS2, BBX10, AT2G45020, AT4G16060, AT4G24430, AT1G19900, MLP43, PSAT1, AT4G12850, AT5G39520, AT2G04810, AT3G15548, DELTA-VPE, AT2G47790, DREB2C, ABCE3, AT5G40250, AT1G44542, scpl29, FLA3, HTA13, ABCB29, AT2G35742, ABCF5, AT2G29065,
AT1G44790, AT4G01930, AT1G07840, AT5G16140, AT5G05598, AT3G10970, ENODL10, ALY1, ZFHD1, UMAMIT34, HAI2, GSK1, AT5G14730, CHX25, PMM, CML38, MAP70-4, ARLA1D, AT2G34820, AT1G27060, AT5G19880, TRM31, UMAMIT33, AT3G03160, PHT1;8,
ERD14, CAD5, CYP81D7, AT1G14225, AT5G55780, AT3G19100, SWC2, AT1G69350, AT3G10974, ALE2, AT2G07687, AT2G42900, VAMP714, CSLD5, AT3G57710, MCT1, AT1G13780, EMB3006, AT1G29790, AT5G61390, AT2G35260, AT1G59970, AT1G22730, AT5G13920, VTE5,
TRP1, AT4G21950, AT5G25230, SSE1, AT3G61320, AT4G27640, PS2, AT2G22650, MAP1B, PDF2, AT5G44990, AT1G72855, MBD5, AT1G01350, AT5G27300, CYP79B2, ARF11, AT1G52860, AT1G76520, AT2G19210, AT2G37110, AT5G44050, NOI, ATSPO11-1, AT3G60410,
AT3G11930, AT4G14695, GRF4, MIR831, AT4G23330, AT1G66090, AT3G55390, AT4G16745, AT3G07950, SK12, PG2, KEA2, AT3G62860, AT2G31945, AT2G41480, AT5G53310, MIR837, YKT61, SRF3, AT1G70720, AT3G58610, AT4G08035, AT1G74620, MLP328, AT1G63850,
AT4G13710, AT4G22820, AT2G15440, AT4G34480, AT2G37750, AT5G48990, AT3G60680, AT3G48900, TT10, AT2G26050, CKA2, AT3G03180, AT4G33390, AT5G48190, ARPC1A, AT3G17350, AGP15, ECHIA, AT2G18340, AT5G46270, RKL1, AT3G28650, AT3G59440, AT4G28990, GLTP1,
AT1G78520, AT5G26050, QSOX1, E2F3, AT1G78930, CK1, AT1G45230, AT5G15610, AT1G79150, MYB64, GRP14, AT4G16765, PGSIP7, AT4G18070, AT4G33666, PAO4, AT5G67200, AT2G43261, AT3G59052, AT4G34760, AT3G07080, RLM1, AT1G23450, STP12, AT5G13590,
AT5G47710, AT5G26090, AT1G65240, AT4G36790, PEI1, AT5G45920, AT3G09050, AT1G03440, CYP81D4, CRK31, AT4G27585, WRI1, MCCA, IREG3, AT3G26910, AT3G01230, AT1G70130, AT3G22970, E13L3, AT3G23880, AT4G09120, AT1G34220, AT1G61920, AT3G52030, BGAL3,
AT1G58602, AT2G37195, DELTA-OAT, AT1G71490, AT5G25860, AT5G27290, HMG1, AtCDC48B, AT4G28030, ABCA11, AT3G27050, HY5, AT3G01860, APX6, AT1G17510, AT5G26130, APA1, AT1G14260, MIR319b, AT5G05600, AT5G55360, AT3G14760, AT1G62780, AT5G60000, AT3G48440,
PKS2, PBCP, WDR5b, AT5G10504, PEX11D, NFU5, CSN5B, AT3G09030, AT1G72600, AT1G48550, AT5G13240, OPT8, AT3G24000, AT1G60690, AT4G39530, AT3G19780, LARP6b, TY1, AT2G34150, AZG2
